# cellular response to isoquinoline alkaloid

Organism: Homo sapiens
Source: Harmonizome dataset GO Biological Process Annotations 2025
Set type: biological process
Association: gene-biological process associations from curated gene annotations
Measurement: association by literature curation

Any process that results in a change in state or activity of a cell (in terms of movement, secretion, enzyme production, gene expression, etc.) as a result of an isoquinoline alkaloid stimulus. An isoquinoline alkaloid is any member of a group of compounds with the heterocyclic ring structure of benzo(c)pyridine which is a structure characteristic of the group of opium alkaloids. (Gene Ontology, GO_0071317)

Genes (2):
PPP1R9B, ADCY8

Link: http://amigo.geneontology.org/amigo/term/GO:0071317
